diol biosynthetic process
Rattus norvegicus, Gene Ontology annotations

The chemical reactions and pathways resulting in the formation of a diol, any alcohol containing two hydroxyl groups attached to saturated carbon atoms.

Identifier: GO:0034312
Synonyms: dihydric alcohol biosynthetic process; diol anabolism; diol biosynthesis; diol formation; diol synthesis
Parent terms: is a diol metabolic process; is a polyol biosynthetic process
Child terms with annotated genes: tetrahydrobiopterin biosynthetic process (6); sphinganine biosynthetic process (2); sphingosine biosynthetic process (13)
Aspect: biological process
Evidence codes: IDA direct assay

Genes annotated directly (1):
- Ephx1 (epoxide hydrolase 1): involved in, IDA PMID:2507189

Further genes annotated to more specific terms (19):
- Abca2 (ATP binding cassette subfamily A member 2)
- Acer1 (alkaline ceramidase 1)
- Acer2 (alkaline ceramidase 2)
- Acer3 (alkaline ceramidase 3)
- Asah1 (N-acylsphingosine amidohydrolase 1)
- Asah2 (N-acylsphingosine amidohydrolase 2)
- Dhfr (dihydrofolate reductase)
- Gba1 (glucosylceramidase beta 1)
- Gch1 (GTP cyclohydrolase 1)
- Pcbd1 (pterin-4 alpha-carbinolamine dehydratase 1)
- Pts (6-pyruvoyl-tetrahydropterin synthase)
- Qdpr (quinoid dihydropteridine reductase)
- Sphk1 (sphingosine kinase 1)
- Sphk2 (sphingosine kinase 2)
- Spr (sepiapterin reductase)
- Sptlc1 (serine palmitoyltransferase, long chain base subunit 1)
- Sptlc2 (serine palmitoyltransferase, long chain base subunit 2)
- Sptlc3 (serine palmitoyltransferase, long chain base subunit 3)
- Sptssa (serine palmitoyltransferase, small subunit A)
